response to muscle activity involved in regulation of muscle adaptation (GO:0014873)
Mus musculus, miEAA, GO Annotations indirect mature

microRNAs (7):
mmu-miR-692, mmu-miR-207, mmu-miR-541-5p, mmu-miR-712-5p, mmu-miR-24-3p, mmu-miR-3473c, mmu-miR-297a-5p
